spastic quadriplegic cerebral palsy 3
Drosophila melanogaster, Alliance of Genome Resources disease annotations

A spastic quadriplegic cerebral palsy that has material basis in homozygous mutation in the ADD3 gene on chromosome 10q24.

Identifier: DOID:0081361
Synonyms: ADD3-RELATED CONDITION; CPSQ3
Parent terms: is a autosomal recessive disease; is a spastic quadriplegic cerebral palsy
Evidence codes: IEA electronic annotation

Associated genes (1):
- hts (hu li tai shao): implicated, CEC (hts<null>|PBac{IT.GAL4}hts<0647-G4>) PMID:29768408; CEC (P{TRiP.HMS01736}unspecified) PMID:36046955; CEC (hts<null>) PMID:29768408; 1 more | implicated via orthology, IEA based on ADD3 (Hsa)
